# positive regulation of chromosome condensation

Organism: Rattus norvegicus
Source: Gene Ontology annotations
Aspect: biological process
Evidence codes: IEA electronic annotation; ISO sequence orthology

Any process that activates or increases the frequency, rate or extent of chromosome condensation.

Genes annotated directly (1):
- Ncaph (non-SMC condensin I complex, subunit H): involved in, ISO

Genes annotated directly: involved in, IEA; ISO (4):
- Smc4 (structural maintenance of chromosomes 4)
- Smc2 (structural maintenance of chromosomes 2)
- Ncapd2 (non-SMC condensin I complex, subunit D2)
- Ncapg (non-SMC condensin I complex, subunit G)

Identifier: GO:1905821
Synonyms: positive regulation of eukaryotic chromosome condensation; positive regulation of nuclear chromosome condensation; up regulation of chromosome condensation; up regulation of eukaryotic chromosome condensation; up regulation of nuclear chromosome condensation; up-regulation of chromosome condensation
Parent terms: is a regulation of chromosome condensation; is a positive regulation of chromosome organization
Regulates: positively regulates chromosome condensation
